Curated Gene Ontology annotations of one organism
Evidence codes: EXP inferred from experiment

extracellular region (cellular component, GO:0005576)
- P0DP97 (Mu-theraphotoxin-Ep1a): located in, EXP PMID:25754331
- P0DQN3 (Beta/omega-theraphotoxin-Bp1a): located in, EXP PMID:32511987

Organism: Bumba pulcherrimaklaasi
